IMP dehydrogenase activity
Caenorhabditis elegans, Gene Ontology annotations

Catalysis of the reaction: inosine 5'-phosphate + NAD+ + H2O = xanthosine 5'-phosphate + NADH + H+.

Identifier: GO:0003938
Parent terms: is a oxidoreductase activity, acting on the CH-OH group of donors, NAD or NADP as acceptor
Aspect: molecular function
Evidence codes: IBA biological aspect of ancestor; IEA electronic annotation

Genes annotated directly (1):
- T22D1.3 (CBS domain-containing protein;Inosine-5'-monophosphate dehydrogenase): enables, IEA; IBA
